Organism: Caenorhabditis elegans
Source: WormBase phenotype annotations
Further genes annotated only to more specific terms: 460

Genes whose perturbation gives this phenotype (3):
- frh-1 (Frataxin, mitochondrial): (RNAi) WBPaper00025031
- mks-6 (C2 domain-containing protein): (allele) WBPaper00035429
- xpa-1 (XPA C-terminal domain-containing protein): (allele) WBPaper00035429

Phenotype: organism pigmentation phenotype
Animals exhibit variations in the accumulation or expression of biochromes or any other substances that alter transparency/translucency of the organism.
Identifier: WBPhenotype:0000527
Synonyms: organism pigmentation abnormal; organism pigmentation variant
Parent terms: is a pigmentation phenotype
Child terms with annotated genes: male pigmentation variant (2); developmental pigmentation variant (111); clear (246); patchy coloration (106); pale (51)
